# KCNT2

Organism: Homo sapiens
Source: miEAA, NPInter mature

microRNAs (6):
hsa-miR-10b-3p, hsa-miR-1323, hsa-miR-373-3p, hsa-miR-548o-3p, hsa-miR-570-3p, hsa-miR-616-3p
